Organism: Homo sapiens
Source: DSigDB
Evidence: PubChem bioassay activity

Targets (37):
- SENP6 (SUMO specific peptidase 6)
- CASP6 (caspase 6): AC50_uM 4.6 uM
- EIF4H (eukaryotic translation initiation factor 4H)
- PSMD14 (proteasome 26S subunit, non-ATPase 14)
- MMP2 (matrix metallopeptidase 2)
- SUMO2 (small ubiquitin like modifier 2): IC50_Mean 2.34 uM; IC50_Mean 3.91 uM
- WRN (WRN RecQ like helicase): Potency 31.6228 uM
- MDM4 (MDM4 regulator of p53)
- UCHL5 (ubiquitin C-terminal hydrolase L5)
- BAZ2B (bromodomain adjacent to zinc finger domain 2B): Potency 5.6234 uM
- MDM2 (MDM2 proto-oncogene)
- POLK (DNA polymerase kappa): Potency 18.8876 uM; Potency 31.6228 uM
- SUMO1 (small ubiquitin like modifier 1): IC50_Mean 0.647 uM; IC50_Mean 3.9 uM
- POLI (DNA polymerase iota): Potency 7.9433 uM; Potency 67.0158 uM
- RBBP9 (RB binding protein 9, serine hydrolase)
- PLK1 (polo like kinase 1): Potency 16.8336 uM
- APAF1 (apoptotic peptidase activating factor 1): IC50_Mean 26.7 uM
- PAFAH1B3 (platelet activating factor acetylhydrolase 1b catalytic subunit 3)
- FASN (fatty acid synthase): IC50 6.68 uM; IC50 7.61 uM
- EHMT2 (euchromatic histone lysine methyltransferase 2): Potency 0.7943 uM
- SENP8 (SUMO peptidase family member, NEDD8 specific)
- CACNA1B (calcium voltage-gated channel subunit alpha1 B): IC50 7.6 uM; IC50 30.0 uM
- DNMT1 (DNA methyltransferase 1)
- HKDC1 (hexokinase domain containing 1)
- CASP9 (caspase 9): IC50_Mean 18.2 uM
- CASP3 (caspase 3): IC50_Mean 18.2 uM
- RACGAP1 (Rac GTPase activating protein 1): IC50 41.42 uM
- EIF4G1 (eukaryotic translation initiation factor 4 gamma 1)
- NSD2 (nuclear receptor binding SET domain protein 2)
- CTDSP1 (CTD small phosphatase 1)
- APOBEC3G (apolipoprotein B mRNA editing enzyme catalytic subunit 3G): Average IC50 0.94 uM
- PAFAH2 (platelet activating factor acetylhydrolase 2)
- POLH (DNA polymerase eta): Potency 10.0 uM; Potency 30.1313 uM
- MCL1 (MCL1 apoptosis regulator, BCL2 family member): Absolute IC50 0.85 uM; IC50 1.52253 uM
- CBX1 (chromobox 1): Potency 35.4813 uM
- UHRF1 (ubiquitin like with PHD and ring finger domains 1)
- PABPC1 (poly(A) binding protein cytoplasmic 1)

Compound: Redoxal
